L-fucose mutarotase activity
Macaca mulatta, Gene Ontology annotations

Catalysis of the reaction: alpha-L-fucose = beta-L-fucose.

Identifier: GO:0036373
Parent terms: is a racemase and epimerase activity, acting on carbohydrates and derivatives
Aspect: molecular function
Evidence codes: IEA electronic annotation

Genes annotated directly (1):
- FUOM (fucose mutarotase): enables, IEA
